Organism: Homo sapiens
Source: ChEA3 tissue library, upper GI
Content: genes co-expressed with the factor in samples of this tissue

Co-expressed genes (300):
RP3-522D1.2, RP4-728D4.3, FAM86GP, LAMTOR5P1, CTD-2533K21.1, RP11-47G4.1, RPS7P15, TENT2, NTN5, RPL23AP55, RP3-403A15.1, FBXO3, ZC3H11A, GPR143, NOP56P2, CH17-248H7.3, UVSSA, CDK14, SOHLH2, WDR55, GMEB2, RPL21P133, F2RL1, RAB15, CLMP,
ZNF248, ARGFX, SNRPCP13, CTD-2021A8.3, POLN, CH17-164J11.1, COL26A1, NBR2, RADX, RP11-29H23.5, AC009237.8, KLHL27, FNBP1P1, LIMS2, ST7, CTC-512J12.7, TARS3, VAMP7, DCAF6, DDX42, SPTBN1, ZDHHC17, VCPIP1, GLYR1, PCDHGA3,
ABCB7, HECW2, SETD1B, PLA2G15, HOXB4, CNTNAP1, LIG4, POFUT2, SLC71A1, GALNT1, TOM1L1, AQP11, MCM3AP, RHD, ZBTB38, ACVR1, CTNNA1, CLCN7, POR, NEU3, AMER3, NXPH4, EIF1AXP1, ADRB3, ZMYM4,
ZNF592, SS18L1, ADAM9, TRPC4AP, SOX7, DCBLD2, TTC39A, ADAMTS19, ATF6B, RBM28, FAM151B, IMPDH1P10, S1PR3, CTD-2547L16.3, ZNF962P, TOGARAM1, WDR25, PARD3, PUM2, GPRASP3P1, ENTPD4, TRIM5, NPM1P39, PSAP, PARP14,
RAB3GAP1, CD46, RPL7AP60, RP11-271C24.3, NPM3, BAG6, TRIP12, NDUFA9P1, UBE3C, LRRC3B, DHX8, UBE2G2, RPL21P119, MED10, TGFBR3, SAMD4A, CORO1C, INHCAP, RP11-701I24.1, NTN4, FBXW7, APP, PKN2, TMBIM6, KSR1,
AC010240.2, PGS1, CHRNB3, EML4, PIP4K2B, RPS20P35, SEL1L3, YWHAH, ITGAV, PPRC1, SHROOM2, CDK6, DHX15, RP11-114G11.3, SLC52A2, POGLUT2P1, RASA1, ZNF232, FA2H, UBIAD1, USP24, RASA2, SMG6, KCNN3, SNX19,
PVR, TAS2R14, RAB41, PSEN1, RNF169, C22orf39, RP11-34P1.1, RP11-53I6.1, SLC39A7, SERBP1P1, TAS2R19, COX15, GPD1L, FUBP3, TAOK3, KPNA7, FAM219A, ERGIC1, LNPEP, SEC31A, TXNRD1, OGFR, SETX, SPRED2, TMA16P2,
AXL, RP11-332O19.2, CCDC50, JAK1, AC092569.2, PCYT1A, C6orf120, ABCB5, UBR4, MAN2A1, HTATIP2, SENP6, PEX12, U2SURP, RPS11P7, POLR3GL, NR1D2, SCRN3, DST, CSGALNACT1, PIP4K2C, PLA2G10, SLC25A23, SACS, GPR37,
RP11-312J18.3, CLASP1, DDX17, ZNF236, CLK1, SERPINA3, COL4A5, DDX51, CUL1, OPA1, RP1-37M3.8, IGF2R, TJP1, PREX2, KB-1205A7.1, SERINC3, ASH1L, AC092933.3, ANKRD27, CTNNB1, CTB-96E2.2, TRIM74, PICALM, RPL7P7, HKDC1,
ZNF146, LPAR4, AC004980.9, FMN1, COPG1, PDS5A, FO538757.1, NFYA, ZNF664, CTSE, RPL3P6, SNAPC1, ANXA3, PDE3A, LIFR, CLDN18, AHR, PTPRH, ZCCHC4, SGSH, RP11-5O23.1, TRIM22, IGFBP5, LAMC1, CCDC9,
HLA-B, WDR20, PLGLB1, PLS1, RNF38, MUCL3, RP11-3L10.3, ITGB5, EFCAB14, SCN7A, TMBIM1, MEF2A, UBR2, ATP8B3, GPAT4, MB21D2, PMEPA1, EEF1B2P2, HEATR5B, BRI3BPP1, GBP2, DUXAP7, SH3RF1, RIPK1, GJA1P1,
RPL7AP23, STX12, MTND4P9, TRAFD1, GPRC5B, TASOR2, FAM199X, HUWE1, MYO5B, PHB1P7, AC138517.6, SNCAIP, RPL7P22, SSH2, SMKR1, MACF1, GOLGA8J, KCNE2, NOTCH2, ELK3, GTPBP2, STK33P1, AP2B1, KCNIP4, TM4SF1

Transcription factor: ATF6 (activating transcription factor 6)
